# B.pppp

Organism: Caenorhabditis elegans
Source: Alliance of Genome Resources curated wild-type expression

post-embryonic cell of pedigree B.pppp

Genes expressed here (1):
- lin-29 (C2H2-type domain-containing protein;Zinc finger transcription factor lin-29): (Nematoda Life Stage, immunohistochemistry) PMID:9986728

Identifier: WBbt:0007077
Parent terms: is a post-embryonic cell
